Pathway: BIOCARTA_DICER_PATHWAY
Species: Homo sapiens
Database: MSigDB C2, Enrichment Map gene sets

Genes (4):
- AGO1 (argonaute RISC component 1)
- AGO2 (argonaute RISC catalytic component 2)
- AGO4 (argonaute RISC component 4)
- DICER1 (dicer 1, ribonuclease III)
